identical protein binding
Candida albicans SC5314, Gene Ontology annotations

Binding to an identical protein or proteins.

Identifier: GO:0042802
Synonyms: isoform-specific homophilic binding
Parent terms: is a protein binding
Child terms with annotated genes: protein homodimerization activity (6)
Aspect: molecular function
Evidence codes: IBA biological aspect of ancestor; IEA electronic annotation

Genes annotated directly (3):
- NAG1 (Nag1p): enables, IBA
- SLA1 (cytoskeletal protein-binding protein): enables, IEA
- URA7 (CTP synthase): enables, IBA

Further genes annotated to more specific terms (6):
CSU57 GPD1 GPD2 MGE1 TBF1 TIP20
